Organism: Homo sapiens
Source: Enrichr library Achilles fitness
Set type: genes whose shRNA knockdown changes the fitness of a cancer cell line more than in other lines
Resource: http://www.broadinstitute.org/achilles

Fitness increased (75):
- ACKR5 (atypical chemokine receptor 5)
- ADAMTS18 (ADAM metallopeptidase with thrombospondin type 1 motif 18)
- ADAMTSL4 (ADAMTS like 4)
- ANK2 (ankyrin 2)
- AQP3 (aquaporin 3 (Gill blood group))
- ARHGAP39 (Rho GTPase activating protein 39)
- ATP2A2 (ATPase sarcoplasmic/endoplasmic reticulum Ca2+ transporting 2)
- BCL2L1 (BCL2 like 1)
- CCNA2 (cyclin A2)
- CD47 (CD47 molecule)
- CEPT1 (choline/ethanolamine phosphotransferase 1)
- CLIP1 (CAP-Gly domain containing linker protein 1)
- CLNK (cytokine dependent hematopoietic cell linker)
- CNKSR2 (connector enhancer of kinase suppressor of Ras 2)
- COQ3 (coenzyme Q3, methyltransferase)
- CTRL (chymotrypsin like)
- CYP2C9 (cytochrome P450 family 2 subfamily C member 9)
- EED (embryonic ectoderm development)
- EPCAM (epithelial cell adhesion molecule)
- FOXK1 (forkhead box K1)
- FOXM1 (forkhead box M1)
- GATAD2A (GATA zinc finger domain containing 2A)
- GCKR (glucokinase regulator)
- GRK7 (G protein-coupled receptor kinase 7)
- HECW2 (HECT, C2 and WW domain containing E3 ubiquitin protein ligase 2)
- HEMK1 (HemK methyltransferase 1, mitochondrial release factors N(5)-glutamine)
- HIBADH (3-hydroxyisobutyrate dehydrogenase)
- HLA-DRB1 (major histocompatibility complex, class II, DR beta 1)
- HMMR (hyaluronan mediated motility receptor)
- IL1B (interleukin 1 beta)
- IRAG2 (inositol 1,4,5-triphosphate receptor associated 2)
- ITGA2B (integrin subunit alpha 2b)
- JMJD1C (jumonji domain containing 1C)
- KCNV1 (potassium voltage-gated channel modifier subfamily V member 1)
- KYNU (kynureninase)
- LAMA3 (laminin subunit alpha 3)
- LILRP2 (leukocyte immunoglobulin-like receptor pseudogene 2)
- LPAR4 (lysophosphatidic acid receptor 4)
- LRP12 (LDL receptor related protein 12)
- MKRN1 (makorin ring finger protein 1)
- MUC7 (mucin 7, secreted)
- NELL1 (neural EGFL like 1)
- NOP16 (NOP16 nucleolar protein)
- NPTN (neuroplastin)
- NR2E1 (nuclear receptor subfamily 2 group E member 1)
- OR5AU1 (olfactory receptor family 5 subfamily AU member 1)
- OXCT1 (3-oxoacid CoA-transferase 1)
- PAQR4 (progestin and adipoQ receptor family member 4)
- PCDHGB3 (protocadherin gamma subfamily B, 3)
- PDGFRA (platelet derived growth factor receptor alpha)
- PHF11 (PHD finger protein 11)
- PMS2 (PMS1 homolog 2, mismatch repair system component)
- POLDIP3 (DNA polymerase delta interacting protein 3)
- PTP4A2 (protein tyrosine phosphatase 4A2)
- RAC1 (Rac family small GTPase 1)
- RASD2 (RASD family member 2)
- RGS4 (regulator of G protein signaling 4)
- SLC10A6 (solute carrier family 10 member 6)
- SLC18A2 (solute carrier family 18 member A2)
- SLC25A27 (solute carrier family 25 member 27)
- SLC39A13 (solute carrier family 39 member 13)
- SLC5A11 (solute carrier family 5 member 11)
- SPOCK1 (SPARC (osteonectin), cwcv and kazal like domains proteoglycan 1)
- SSX7 (SSX family member 7)
- TAF4 (TATA-box binding protein associated factor 4)
- TMED6 (transmembrane p24 trafficking protein 6)
- TMEM234 (transmembrane protein 234)
- TNK2 (tyrosine kinase non receptor 2)
- TRPM6 (transient receptor potential cation channel subfamily M member 6)
- USP18 (ubiquitin specific peptidase 18)
- VPS37A (VPS37A subunit of ESCRT-I)
- WWOX (WW domain containing oxidoreductase)
- ZNF41 (zinc finger protein 41)
- ZNF566 (zinc finger protein 566)
- ZNF624 (zinc finger protein 624)

Fitness decreased (299):
AASDHPPT ABCC13 ABRAXAS1 ACCS ADORA2A-AS1 AKR1B10 ALAS1 ALDH3B1 AMY1A AMY1B AMY1C AMY2B ANAPC16 ANKRD20A9P ANPEP ANXA7 AP1S3 AP3M1 ARF5 ARHGEF39 ARL16 ARSD ATAD3C ATP5MF-PTCD1 B4GALNT4
BCLAF1 BEND2 BHLHE22 BOLA3-DT BRAP BTN2A3P C1orf167 C2orf15 C6orf132 CA5B CACNA2D4 CAMKK2 CASP6 CBLL2 CBX7 CCAR2 CCDC198 CCR10 CCT5 CD151 CDK9 CDKN1A CEACAM22P CHDH CHRFAM7A
CHRNA3 CHRNA5 CHRNB1 CLPB COA8 COPA COPE COQ10B CSF2RA CTNNB1 CYBRD1 CYP20A1 CYP2W1 DCAF16 DDX51 DEPP1 DGKE DGKQ DHX33 DIO2 DMC1 DNAJB13 DTWD2 EBNA1BP2 EGFEM1P
EIF2B3 EIF5A ELMOD1 EPCIP ERCC2 ERLIN2 EXOSC1 FAM177A1 FAM20A FAS FBH1 FBXL19 FDPSP2 FOXD3 FOXH1 FOXP2 FXN GAREM2 GLS GLS2 GNA13 GNB4 GPN3 GRIN3A GRM6
GTF2H5 GZMH HACD3 HAUS1 HEXD-IT1 HIPK4 HNF1B HNRNPH3 HNRNPL HNRNPM HOXA9 HRK HSCB HSPA2 IGFBP5 IK INA INE2 IPO9 IQCC KIF1C KIR2DS4 KLHL27 KMT2C KRT13
KRTAP23-1 L1TD1 LIMK2 LIN28A LINC00102 LLPH LOC100129518 LOC100131257 LOC100294362 LOC100506499 LOC100507079 LOC256880 LOC283299 LOC285819 LOC389834 LOC440700 LOC440704 LOC729732 LOC731605 LPAR3 LRPPRC LRRC2 LUZP4 LYRM7 MCMDC2
MCOLN2 MECR MED12 MICOS10 MPG MRI1 MTCH2 MTREX MXD3 MYCBP2 NAA16 NAIP NCBP2 NDUFAF1 NIFK NINJ2 NPC2 NUP214 OLIG3 ORAI2 P2RX7 PABIR3 PARVA PCBP1 PCDH15
PDE6A PDE6G PDE7A PDP2 PGM1 PGP PHAX PHC3 PIGX PIK3R2 PKMYT1 PLD6 PMPCA PMPCB POLD1 POMC POU5F1 POU5F1B PPIE PPIH PPM1B PPP6C PRKAR2A PRKDC PRPF38B
PRR11 PRXL2A PSMC5 PSMD2 PTAFR PTCD1 PTPN12 PTPN14 PURA PXMP4 QPRT QRFPR RAB14 RAB27A RAB29 RAB35 RAB3B RBBP5 RBM26-AS1 RFPL1S RHOT2 RNF138 RNF34 RNF40 RPA2
RPP40 RPS6KB1 RTL10 RUBCN RUNDC1 RUVBL1 SBNO1 SCAP SCIN SEPTIN14 SGSM1 SLC14A1 SLC14A2 SLC25A40 SLC35E4 SLC4A8 SLC7A1 SNRPC SPN SRP19 SRRT SRSF1 SRSF10 ST6GALNAC6 ST8SIA6
STON2 SYT13 TAS2R9 TCTN1 TENM1 THBS1 TIGAR TIPE1 TIPE3 TNFRSF9 TONSL TPO TRAF3IP2 TRAIP TRIM45 TRMT9B TSIX TSPO TTPA TUBGCP4 TYROBP URI1 USP9X UTP14C UTP23
UVRAG VARS1 WDR82 WNT2B XIST YARS2 YME1L1 ZBTB8A ZC3H18 ZFP14 ZFP90 ZG16 ZHX3 ZNF136 ZNF137P ZNF204P ZNF227 ZNF236 ZNF44 ZNF48 ZNF500 ZNF521 ZNF561 ZNF829

Set: KM12-large intestine
